microRNA set: GO0046168 glycerol 3 phosphate catabolic process
Species: Rattus norvegicus
Database: miEAA, miRWalk GO mature

microRNAs (1):
rno-miR-214-3p
